mitochondrial 5'-adenylyl sulfate transmembrane transport
Schizosaccharomyces pombe, Gene Ontology annotations

The process in which 5'-adenylyl sulfate is transported across a mitochondrial membrane, into or out of the mitochondrion.

Identifier: GO:1990553
Parent terms: is a 5'-adenylyl sulfate transmembrane transport
Aspect: biological process
Evidence codes: ISO sequence orthology

Genes annotated directly (1):
- mrx21 (coenzyme A/ diphosphate transporter): involved in, ISO
